Organism: Homo sapiens
Source: DoRothEA, low-confidence levels D and E
Confidence scale: A (highest, curated) to E (lowest, predicted from motifs or co-expression)

Confidence E, positive mode of regulation (572):
ATP6V1C1 ARIH1 ZNF25 DHX36 HAUS6 ARID4B SLC4A5 ZNF224 FMR1 CHD1 USPL1 NMD3 WRN NDUFB7 TBP NAA35 RBM25 TP53INP1 NAA25 KCTD9 CPSF6 KDM1A FAR1 ERCC3 SLC25A11
PPM1D LIN7C HAUS3 RARS2 RC3H2 MRPL51 ZNF280D ZBTB35 RNF146 NHLRC2 LONRF1 PMPCB ARHGAP29 KRIT1 POLK RAB1B NPHP3 ING3 ZDHHC6 TTBK2 TRPM7 MTF2 PELI2 PDE8A TENT4A
LUC7L2 PIGL MIER1 USP16 AUH CHD2 ENTPD4 WDR33 TIAL1 CCNL1 RBBP6 MIB1 RYK PIKFYVE ZC3H6 BARD1 CCDC82 LAGE3 BRWD3 HNRNPH1 CFLAR ASXL1 ZMYM5 SRSF5 USP48
ETNK1 SIRT1 PRPF39 MAP4K5 CEP57L1 ATRX ACOT7 PHIP DDX39B AGO3 LRIG2 PHF3 ANKRD13C POLR3E ZNF483 PPP1R12A MRPL32 MRPS34 CTDSPL2 EPS15 VAMP4 WDR26 SMAD5 DIS3 TAF2
LSM8 PTAR1 CLPP USP47 ZNF280C TSR3 OTUD4 ABCB7 KIAA1586 MDM2 DPY19L4 ALG9 CCDC174 ZC3H11D BAZ2B MDM4 SCML1 IST1 EPB41L5 FBXO3 TTC17 HSPBP1 PHC3 CWC25 RAD54L2
UQCR11 CLIP4 ATAD5 ANKHD1 TNRC6A DENND4A ANKRD28 DMXL1 TNRC6B ORC2 ATF2 SETD5 ZNF566 TUT7 GADD45GIP1 CD46 UBE2V1 ZNF765 GATAD2B CUL4A NDUFB3 LARP4B NKTR SRRM1 SUZ12
CEP57 SIGMAR1 RFX3 SNRPA1 TCERG1 ZNF326 USP45 ZCCHC8 POLR2L MALT1 LRRFIP2 MFN1 GSAP UQCC3 SLC30A7 KCTD3 GLMN ZFYVE16 TMEM161B TXLNG SMURF2 GAPVD1 UQCR10 DNM1L ZNF529
SCYL2 S100PBP UBR3 ZC3H14 GOLT1B HSF2 HYCC2 TAF11 G2E3 CNOT2 RNF217 GK5 ZKSCAN1 CAPN7 ZNF445 ZNF354B RAPGEF6 SUPV3L1 CEP85L BANF1 NUP54 SMAD4 ZNF26 TRAPPC6B TASOR
DCAF8 RINT1 FBXW7 WDR75 KDM7A WAC C1orf52 UHRF2 COX6B1 DICER1 ODF2L RALGAPA1 RSRC2 PPP6R3 ZNF207 TMEM250 TRAPPC1 PI4K2B TBC1D23 DCUN1D4 THOC1 BRAF NEK7 TBC1D15 ZNF506
GOLGA6L4 PIK3C2A RO60 BCLAF1 CDK17 PHTF2 MAPK8 ASB14 DDHD2 RLF DOP1A HMBOX1 RASA2 ARGLU1 U2AF1 ELF2 PMVK ZNF655 TET2 ZKSCAN8 UBXN4 CCNC TRMT11 CREBZF SDCCAG8
DCUN1D2 LUC7L3 WDR37 PRKCI ANKRD10 MTR TNKS2 ZMYM2 CCNT2 NPAT CEP350 SENP5 MATR3 NAPB CACUL1 AKAP9 ZBTB11 ODR4 EBLN2 MAP3K2 SRSF11 TRIM33 ZZZ3 ATG14 ATG2B
VCPKMT SPAG9 RORA ZNF654 PRP4K CFAP69 FAM91A1 CRYZL1 KRABD5 RBPJ ARID4A STRN3 SLC4A7 FHIP2A ANKRA2 MOB1B RBM26 KDM3A PUM2 CLK1 ANKRD36B ZUP1 ZNF800 HCFC2 ZNF397
UQCRH SRPK2 PAFAH1B1 SREK1 ATP13A3 CRBN REV1 PLEKHA1 PHF10 CEP95 TTC21B XRN1 PKN2 POU2F1 RBM17 TBK1 YOD1 MARCHF7 PACRGL HNRNPD SEC24B PPFIA1 NADK2 SMCHD1 TBC1D12
SENP7 ELP2 ZNF791 KPNA5 MED23 PAN3 NAA16 SCAF11 RICTOR PLEKHA3 VPS54 ABHD18 ZDBF2 MRE11 AGTPBP1 PCF11 ZNF432 FYRD1 UBA6 ARHGAP12 TMF1 CDC27 ATP7A FNDC3A UBE2W
AEBP2 CCDC66 MARCHF6 TAPT1 SF3B5 RNF138 TIMM8B LRCH3 TENT2 YTHDC1 DDX47 N4BP2L2 BPTF SMC5 ATOSA UBL5 TMEM67 EDRF1 RAB12 RBM28 DDX42 ZNF12 PPP4R3A FGFR1OP2 BTAF1
LRRC70 ARHGEF7 CCNH PEX1 CCNT1 LYST MICU3 VPS36 ITCH CWF19L1 USP33 SIN3B GPSM2 MBTD1 ZMYM6 NUP58 PAQR3 NHP2 COX8A NSD3 PNISR PAXBP1 HOOK3 POC1B CCP110
PRKAA1 KLHL24 MED13 CCDC186 ARID2 PTBP2 JMJD1C FLVCR1 TMEM223 ZNF621 DCP2 UBR2 RSPRY1 AHCTF1 DONSON BDP1 WSB1 RBM39 ANKRD12 ZNF721 SNX13 DGKH U2SURP SIAH1 UFM1
TPP2 ELK4 GAN TUT4 ORMDL1 USP3 USP24 RBAK GPATCH2L HGSNAT ATP6V0A2 RAB2B RC3H1 PRKD3 MON2 RPS6KB1 ENY2 ATG12 SLC15A4 DNAJB14 ZNF449 ZNF10 PPP1CA UBR5 CREBRF
RNF19A MIGA1 PHF20L1 CPLANE1 ZDHHC17 RLIM CEP44 FAM133B NIPBL VPS13C INO80D AHI1 RUFY2 RNMT ALG13 NR2C1 ZNF254 MAP4K3 ANAPC11 ZNF37A YTHDC2 DNHD1 SENP6 NECAP1 SLC39A3
TSPO C9orf72 ABCA5 ANGEL2 NR2C2 ATAD2B ZNF136 ZC3H7A GCFC2 ZBTB44 ZRANB2 SLTM NUFIP2 ZGRF1 SLC25A36 THOC2 ERO1B CHIC1 MYSM1 PSME4 SRSF10 ZNG1E NEMP1 ZNF507 RMP64
ARNT SOCS4 MFSD8 ZNF141 GCC2 DDHD1 RIC1 RPAIN SS18L1 ATXN7 HNRNPDL ARL5B BRWD1 ZNG1A ORMDL2 KANSL3 RIF1 CDK8 DNAJC27 ZNF160 CENPC MAPK6 FAM76B SAC3D1 FOXJ3
USP53 MRPL24 ZFP30 USP15 PIP5K1A SEPSECS CCDC50 PAWR UBR1 EMSY ZFC3H1 CYLD ZNF638 USP12 CASD1 MSI2 MRRF TMEM41B TEX56P CNOT6L MIER3 RIOK3 RPRD1A KLHDC1 CCAR1
ZC3H11A TLE4 AFF4 PIAS2 TTC32 NAPG TNKS GATAD1 SF3B1 FBXW2 GET3 LATS1 SUDS3 RBM5 SNX25 DENND6A AVL9 RCOR3 DCAF16 FNIP1 FNBP4 IKZF5

Transcription factor: ZNF451 (zinc finger protein 451)
